PMC6921227-mmc3.docx-1-Class2 DOWN
Homo sapiens, Enrichr library Rummagene signatures

Study: PMC6921227
Set type: gene sets mined from supplementary tables of open-access papers
Resource: https://rummagene.com/

Labelled down (135):
ACAA2, ACTG1, ADH1A, ADH1B, ADH1C, ALDH1A1, ALDH1A3, ALOX5AP, ANG, ANXA1, ANXA5, ATP1B1, BNIP3L, C1QB, C1QC, CA2, CAV2, CCL2, CCND2, CD2AP, CD9, CGNL1, CHPT1, CKS1B, CKS2,
CTNNAL1, CYBRD1, DDAH1, DSC2, DSG2, EEF1B2, ELOVL5, EMP1, EPCAM, EPDR1, F2RL1, GCLM, GGH, GJA1, GNG10, GPNMB, GSPT2, HIGD1A, HLA-DQA1, HLA-DQA2, HLA-DRA, HLA-DRB1, HLA-DRB3, HLA-DRB4, HLA-DRB5,
HSPA2, IDH1, IFIT2, IGFBP7, INSIG1, IRS2, KLF9, LAPTM4B, LGALS3, LRP11, LUM, LXN, LYZ, MAD2L1, MAFB, MAL2, MANSC1, MAP3K20, MCM4, MGP, MGST1, MMD, MMP7, MT1X, MT2A,
ODC1, OSBPL10, PALLD, PAM, PCNA, PDK4, PFN2, PGAM1, PGAM4, PGM1, PGM5, PLS1, PLS3, PMP22, POGLUT3, PPIC, PRKAR1A, PSMC4, QPCT, RAB32, RARRES1, RDX, RNASE4, RPL17, RPL26,
RPL26L1, RPL29, RPL7, RPLP0, RPLP0P6, RPS4X, RPS7, SDCBP, SELENOP, SGCE, SH3BGRL, SNURF, SPARCL1, SPP1, SRPX, STAG2, STEAP1, STEAP1B, TAGLN2, TGFBR2, THBS1, TMED10, TMEM14A, TPM1, TSC22D1,
TSPAN13, TSPAN3, TUBB, TUSC3, TXNRD1, TYROBP, UBE2E2, UBL3, VIM, WLS
